acyl-lipid Delta(12)-acetylenase activity
Candida parapsilosis CDC317, Gene Ontology annotations

Catalysis of the reaction: (9Z,12Z)-octadecadienoyl-containing glycerolipid + 2 Fe(II)-[cytochrome b5] + 2 H+ + O2 = a (9Z)-octadec-9-en-12-ynoyl-containing glycerolipid + 2 Fe(III)-[cytochrome b5] + 2 H2O.

Identifier: GO:0016720
Synonyms: D12-fatty acid dehydrogenase activity; Delta12 fatty acid acetylenase; linoleate delta-12-fatty acid acetylenase (desaturase) activity
Parent terms: is a oxidoreductase activity, acting on paired donors, with oxidation of a pair of donors resulting in the reduction of molecular oxygen to two molecules of water
Aspect: molecular function
Evidence codes: IDA direct assay

Genes annotated directly (1):
- FAD2 (Fad2p): enables, IDA PMID:24681902
